Organism: Mus musculus
Source: Gene Ontology annotations
Aspect: biological process
Evidence codes: ISO sequence orthology; ISS sequence or structural similarity

Genes annotated directly (1):
- Creb3 (cAMP responsive element binding protein 3): involved in, ISS; ISO

GO term: positive regulation of deacetylase activity
Any process that activates or increases the frequency, rate or extent of deacetylase activity, the catalysis of the hydrolysis of an acetyl group or groups from a substrate molecule.
Identifier: GO:0090045
Parent terms: is a positive regulation of catalytic activity; is a regulation of deacetylase activity
